Organism: Homo sapiens
Source: MSigDB 2026.2.Hs, GO biological process

Members (39):
MIR142, GSK3B, SPG7, TMEM14A, JAM3, DEFA5, MIR29C, RHOT1, ATF2, VDAC2, ZNF205, STPG1, HSPA1A, BLOC1S2, CASP6, GSK3A, BOK, BNIP3, HIP1R, BNIP3L, RHOT2, LAPTM5, SLC35F6, MIR29A, MPV17L,
MYLK3, BCL2L1, BAK1, PPIF, RTL10, SLC25A5, FZD9, MIR29B1, SIVA1, ACAA2, LRRK2, SLC9A1, MUL1, TMEM102

Gene set: GOBP_POSITIVE_REGULATION_OF_MEMBRANE_PERMEABILITY
positive regulation of membrane permeability
Exact source: GO:1905710
